Disease: non-syndromic X-linked intellectual disability 104
Species: Danio rerio
Database: Alliance of Genome Resources disease annotations
Description: A non-syndromic X-linked intellectual disability characterized by global developmental delay, mild to severe intellectual disability with variable seizures, poor or absent speech, and behavioral problems in males that has material basis in hemizygous mutation in the FRMPD4 gene on chromosome Xp22.2.
Identifier: DOID:0112018
Synonyms: INTELLECTUAL DISABILITY, X-LINKED 104; MRX104; XLID104; X-linked intellectual developmental disorder 104; X-linked mental retardation 104
Parent terms: is a non-syndromic X-linked intellectual disability; is a X-linked recessive disease
Evidence codes: IEA electronic annotation

Associated genes (1):
- frmpd4 (FERM and PDZ domain containing 4): implicated via orthology, IEA based on FRMPD4 (Hsa)
